# COMPOUND 66 [PMID: 19788238]

Organism: Homo sapiens
Source: DGIdb

Targets (11):
- EPHA1 (EPH receptor A1): inhibitor; GuideToPharmacology
- EPHA2 (EPH receptor A2): inhibitor; GuideToPharmacology
- EPHA3 (EPH receptor A3): inhibitor; GuideToPharmacology
- EPHA4 (EPH receptor A4): inhibitor; GuideToPharmacology
- EPHA5 (EPH receptor A5): inhibitor; GuideToPharmacology
- EPHA7 (EPH receptor A7): inhibitor; GuideToPharmacology
- EPHA8 (EPH receptor A8): inhibitor; GuideToPharmacology
- EPHB1 (EPH receptor B1): inhibitor; GuideToPharmacology
- EPHB2 (EPH receptor B2): inhibitor; GuideToPharmacology
- EPHB3 (EPH receptor B3): inhibitor; GuideToPharmacology
- EPHB4 (EPH receptor B4): inhibitor; GuideToPharmacology
